# Phenytoin (Antiarrhythmic) Action Pathway

Organism: Rattus norvegicus
Source: PathWhiz, Enrichment Map gene sets
Note: members projected from human orthologs

Genes (57):
- Abcc8 (ATP binding cassette subfamily C member 8)
- Abcc9 (ATP binding cassette subfamily C member 9)
- Adrb1 (adrenoceptor beta 1)
- Atp1a1 (ATPase Na+/K+ transporting subunit alpha 1)
- Atp1a2 (ATPase Na+/K+ transporting subunit alpha 2)
- Atp1a3 (ATPase Na+/K+ transporting subunit alpha 3)
- Atp1a4 (ATPase Na+/K+ transporting subunit alpha 4)
- Atp1b1 (ATPase Na+/K+ transporting subunit beta 1)
- Atp1b2 (ATPase Na+/K+ transporting subunit beta 2)
- Atp1b3 (ATPase Na+/K+ transporting subunit beta 3)
- Atp2a2 (ATPase sarcoplasmic/endoplasmic reticulum Ca2+ transporting 2)
- Cacna1c (calcium voltage-gated channel subunit alpha1 C)
- Cacna1g (calcium voltage-gated channel subunit alpha1 G)
- Cacna1h (calcium voltage-gated channel subunit alpha1 H)
- Cacna2d2 (calcium voltage-gated channel auxiliary subunit alpha2delta 2)
- Cacnb1 (calcium voltage-gated channel auxiliary subunit beta 1)
- Chrm2 (cholinergic receptor, muscarinic 2)
- Comt (catechol-O-methyltransferase)
- Cyp1a2 (cytochrome P450, family 1, subfamily a, polypeptide 2)
- Cyp2c11 (cytochrome P450, subfamily 2, polypeptide 11)
- Cyp2e1 (cytochrome P450, family 2, subfamily e, polypeptide 1)
- Dlg1 (discs large MAGUK scaffold protein 1)
- Dnajb11 (DnaJ heat shock protein family (Hsp40) member B11)
- Ephx1 (epoxide hydrolase 1)
- Erp29 (endoplasmic reticulum protein 29)
- Fxyd2 (FXYD domain-containing ion transport regulator 2)
- Hcn4 (hyperpolarization activated cyclic nucleotide-gated potassium channel 4)
- Hspa5 (heat shock protein family A (Hsp70) member 5)
- Hyou1 (hypoxia up-regulated 1)
- Kcna5 (potassium voltage-gated channel subfamily A member 5)
- Kcnd3 (potassium voltage-gated channel subfamily D member 3)
- Kcne1 (potassium voltage-gated channel subfamily E regulatory subunit 1)
- Kcne2 (potassium voltage-gated channel subfamily E regulatory subunit 2)
- Kcnh2 (potassium voltage-gated channel subfamily H member 2)
- Kcnj11 (potassium inwardly-rectifying channel, subfamily J, member 11)
- Kcnj2 (potassium inwardly-rectifying channel, subfamily J, member 2)
- Kcnj3 (potassium inwardly-rectifying channel, subfamily J, member 3)
- Kcnj4 (potassium inwardly-rectifying channel, subfamily J, member 4)
- Kcnj5 (potassium inwardly-rectifying channel, subfamily J, member 5)
- Kcnj8 (potassium inwardly-rectifying channel, subfamily J, member 8)
- Kcnk1 (potassium two pore domain channel subfamily K member 1)
- Kcnq1 (potassium voltage-gated channel subfamily Q member 1)
- Nqo1 (NAD(P)H quinone dehydrogenase 1)
- Pdia2 (protein disulfide isomerase family A, member 2)
- Pdia4 (protein disulfide isomerase family A, member 4)
- Pdia6 (protein disulfide isomerase family A, member 6)
- Prkaca (protein kinase cAMP-activated catalytic subunit alpha)
- Scn5a (sodium voltage-gated channel alpha subunit 5)
- Sdf2l1 (stromal cell-derived factor 2-like 1)
- Slc8a1 (solute carrier family 8 member A1)
- Snta1 (syntrophin, alpha 1)
- Sntb1 (syntrophin, beta 1)
- Tpm2 (tropomyosin 2)
- Ugt1a1 (UDP glucuronosyltransferase family 1 member A1)
- Ugt1a5 (UDP glucuronosyltransferase family 1 member A5)
- Ugt1a6
- Ugt1a9 (UDP glucuronosyltransferase family 1 member A9)

Identifier: PW000380
